ZSCAN9
Homo sapiens, Harmonizome dataset Pathway Commons Protein-Protein Interactions

zinc finger and SCAN domain containing 9.  (NCBI Entrez Gene Database, 7746)

Link: http://www.ncbi.nlm.nih.gov/gene/7746
Set type: interacting protein
Association: protein-protein associations from low-throughput or high-throughput protein-protein interaction data
Measurement: association by data aggregation

Genes (7):
- HNF4A (hepatocyte nuclear factor 4 alpha)
- SP110 (SP110 nuclear body protein)
- PRMT6 (protein arginine methyltransferase 6)
- SUV39H1 (SUV39H1 histone lysine methyltransferase)
- ZDHHC17 (zDHHC palmitoyltransferase 17)
- ZNF446 (zinc finger protein 446)
- MYC (MYC proto-oncogene, bHLH transcription factor)
